# dopamine signaling pathway via D1 family of receptors

Organism: Rattus norvegicus
Source: Rat Genome Database Pathway Ontology annotations
Evidence codes: ISO sequence orthology

Dopamine signaling via D1-like receptors engages the Galphas family of G proteins leading to activation of adenylyl cyclases and increase in intracellular cAMP. Dopamine receptors 1 and 5 belong to this family.

Genes annotated directly (15):
- Adcy5 (adenylate cyclase 5): ISO PMID:26468202
- Rgs7bp (regulator of G-protein signaling 7 binding protein): ISO PMID:21303898
- Drd1 (dopamine receptor D1): ISO from SMPDB; ISO PMID:21303898
- Arrb2 (arrestin, beta 2): ISO PMID:21303898
- Rgs7 (regulator of G-protein signaling 7): ISO PMID:21303898
- Rgs2 (regulator of G-protein signaling 2): ISO PMID:21303898
- Grk6 (G protein-coupled receptor kinase 6): ISO PMID:21303898
- Rgs9 (regulator of G-protein signaling 9): ISO PMID:21303898
- Arrb1 (arrestin, beta 1): ISO PMID:21303898
- Grk2 (G protein-coupled receptor kinase 2): ISO PMID:21303898
- Gnal (G protein subunit alpha L): ISO PMID:24144882
- Drd5 (dopamine receptor D5): ISO PMID:21303898
- Grk3 (G protein-coupled receptor kinase 3): ISO PMID:21303898
- Rgs4 (regulator of G-protein signaling 4): ISO PMID:21303898
- Grk5 (G protein-coupled receptor kinase 5): ISO PMID:21303898

Genes annotated directly: ISO from SMPDB (5):
- Prkacb (protein kinase cAMP-activated catalytic subunit beta)
- Gnb1 (G protein subunit beta 1)
- Adcy2 (adenylate cyclase 2)
- Gng12 (G protein subunit gamma 12)
- Gnas (GNAS complex locus)

Identifier: PW:0000851
Parent terms: is a dopamine signaling pathway
